Relations of Homo sapiens URM1 in MSigDB transcription factor motif sets, through Pathway Commons

URM1 has its expression controlled by ELK1; GATA6; POU3F1.